microRNA set: type B pancreatic cell apoptotic process (GO:0097050)
Species: Mus musculus
Database: miEAA, GO Annotations indirect mature

microRNAs (25):
mmu-miR-882, mmu-miR-883b-5p, mmu-miR-5135, mmu-miR-292a-5p, mmu-miR-681, mmu-miR-3099-3p, mmu-miR-1955-3p, mmu-miR-3473a, mmu-miR-185-5p, mmu-miR-425-5p, mmu-miR-3064-5p, mmu-miR-17-5p, mmu-miR-290a-5p, mmu-miR-26a-5p, mmu-miR-3087-3p, mmu-miR-221-3p, mmu-miR-129-1-3p, mmu-miR-129-2-3p, mmu-miR-143-3p, mmu-miR-3085-3p, mmu-miR-3470b, mmu-miR-1943-5p, mmu-miR-337-3p, mmu-miR-3572-3p, mmu-miR-203-3p
